Organism: Homo sapiens
Source: miEAA, NPInter mature

microRNAs (18):
- hsa-miR-409-5p
- hsa-miR-3681-3p
- hsa-miR-758-3p
- hsa-miR-495-3p
- hsa-miR-19b-1-5p
- hsa-miR-140-3p
- hsa-miR-494-3p
- hsa-miR-5688
- hsa-miR-33a-3p
- hsa-miR-130b-3p
- hsa-miR-155-3p
- hsa-miR-4644
- hsa-miR-144-3p
- hsa-miR-33b-3p
- hsa-miR-582-3p
- hsa-miR-130a-3p
- hsa-miR-9-5p
- hsa-miR-216a-3p

microRNA set: CTB-25J19.9
